# 2-arachidonoylglycerol

Organism: Homo sapiens
Source: DSigDB
Evidence: PubChem bioassay activity

Targets (3):
- VDR (vitamin D receptor): Potency 35.4813 uM
- HPGD (15-hydroxyprostaglandin dehydrogenase): Potency 28.1838 uM
- ALDH1A1 (aldehyde dehydrogenase 1 family member A1): Potency 22.3872 uM
